GO term: tRNA 2'-phosphotransferase activity
Species: Canis lupus familiaris
Database: Gene Ontology annotations
Description: Catalysis of the reaction: 2'-phospho-[ligated tRNA] + NAD+ = mature tRNA + ADP ribose 1'',2''-phosphate + nicotinamide + H2O. This reaction is the transfer of the splice junction 2-phosphate from ligated tRNA to NAD+ to produce ADP-ribose 1'-2' cyclic phosphate.
Identifier: GO:0000215
Parent terms: is a phosphotransferase activity, alcohol group as acceptor; is a catalytic activity, acting on a tRNA
Aspect: molecular function
Evidence codes: IBA biological aspect of ancestor; IEA electronic annotation

Genes annotated directly (1):
- TRPT1 (tRNA phosphotransferase 1): enables, IEA; IBA
